# androgen receptor signaling pathway

Organism: Caenorhabditis elegans
Source: Gene Ontology annotations
Aspect: biological process
Evidence codes: IBA biological aspect of ancestor

A nuclear receptor-mediated signaling pathway initiated by an androgen binding to an intracellular receptor of the nuclear receptor protein family, and ending with regulation of a downstream cellular process, e.g. transcription.

Genes annotated directly (1):
- T26E3.4 (RWD domain-containing protein): involved in, IBA

Identifier: GO:0030521
Synonyms: androgen receptor signalling pathway; nuclear-receptor-mediated androgen receptor signaling pathway
Parent terms: is a nuclear receptor-mediated steroid hormone signaling pathway
